Organism: Drosophila melanogaster
Source: Gene Ontology annotations
Aspect: biological process
Evidence codes: IDA direct assay; IEA electronic annotation; IMP mutant phenotype; TAS traceable author statement

Genes annotated directly (13):
- 5-HT1A (5-hydroxytryptamine (serotonin) receptor 1A): involved in, IDA PMID:21808003
- amn (amnesiac): involved in, TAS PMID:12671643
- brp (bruchpilot): involved in, IDA PMID:21368057
- CASK (CASK): involved in, IMP PMID:23543616
- Ddc (Dopa decarboxylase): involved in, IDA PMID:21808003
- dnc (dunce): involved in, IMP PMID:23197709; IEA
- Dop2R (Dopamine 2-like receptor): involved in, IMP PMID:27466338
- MCU (Mitochondrial calcium uniporter): involved in, IMP PMID:27568554
- MICU1 (Mitochondrial calcium uptake 1): involved in, IMP PMID:27568554
- Pka-C1 (Protein kinase, cAMP-dependent, catalytic subunit 1): involved in, IMP PMID:19075226
- Rgk1 (Rad, Gem/Kir family member 1): involved in, IMP PMID:28416593
- rsh (radish): involved in, TAS PMID:12671643; IDA PMID:21808003
- rut (rutabaga): involved in, IMP PMID:28416593

Shown not to apply (4):
- CrebB (Cyclic-AMP response element binding protein B): involved in, IMP PMID:29473541
- klg (klingon): involved in, IMP PMID:19104051
- meng (meng-po): involved in, IMP PMID:29473541
- N (Notch): involved in, IMP PMID:15220476

GO term: anesthesia-resistant memory
The memory process that results in the formation of consolidated memory resistant to disruption of the patterned activity of the brain, without requiring protein synthesis.
Identifier: GO:0007615
Parent terms: is a memory
